# hutu80

Organism: Homo sapiens
Source: Enrichr library Jensen TISSUES
Set type: genes or proteins expressed in a tissue or cell type
Resource: http://tissues.jensenlab.org/

Genes (11):
- SLC52A3 (solute carrier family 52 member 3)
- CYBRD1 (cytochrome b reductase 1)
- EPN1 (epsin 1)
- TAS2R38 (taste 2 receptor member 38)
- TM4SF4 (transmembrane 4 L six family member 4)
- SLC5A6 (solute carrier family 5 member 6)
- PDZD11 (PDZ domain containing 11)
- SLC19A2 (solute carrier family 19 member 2)
- SLC44A4 (solute carrier family 44 member 4)
- SLC19A3 (solute carrier family 19 member 3)
- CGGBP1 (CGG triplet repeat binding protein 1)
